GO term: regulation of mitophagy
Species: Saccharomyces cerevisiae S288C
Database: Gene Ontology annotations
Description: Any process that modulates the frequency, rate or extent of macromitophagy.
Identifier: GO:1901524
Synonyms: regulation of macromitophagy
Parent terms: is a regulation of macroautophagy; is a regulation of autophagy of mitochondrion
Regulates: regulates mitophagy
Child terms with annotated genes: negative regulation of mitophagy (5)
Aspect: biological process
Evidence codes: IMP mutant phenotype

Genes annotated directly (4):
- PTC6 (type 2C protein phosphatase PTC6): involved in, IMP PMID:31548421
- PKP2 (protein kinase PKP2): involved in, IMP PMID:31548421
- PKP1 (protein kinase PKP1): involved in, IMP PMID:31548421
- PBP1 (Pbp1p): involved in, IMP PMID:30982600

Complexes and other annotated entities (1):
- ESCRT-III complex: acts upstream of or within, IMP (part of cellular response to nitrogen starvation; occurs in mitochondrion) PMID:34089296

Further genes annotated to more specific terms (5):
- PAF1 (Paf1p)
- CTR9 (Ctr9p)
- BRE5 (Bre5p)
- PPG1 (putative serine/threonine-protein kinase PPG1)
- UBP3 (mRNA-binding ubiquitin-specific protease UBP3)
